Leber congenital amaurosis 11
Mus musculus, Alliance of Genome Resources disease annotations

A Leber congenital amaurosis that has material basis in mutation n the IMPDH1 gene on chromosome 7q31.3-q32.

Identifier: DOID:0110216
Synonyms: LCA11
Parent terms: is a autosomal dominant disease; is a Leber congenital amaurosis
Evidence codes: IEA electronic annotation

Associated genes (1):
- Impdh1 (inosine monophosphate dehydrogenase 1): implicated via orthology, IEA based on IMPDH1 (Hsa)
